protein import into peroxisome matrix
Sus scrofa, Gene Ontology annotations

The import of proteins into the peroxisomal matrix. A peroxisome targeting signal (PTS) binds to a soluble receptor protein in the cytosol, and the resulting complex then binds to a receptor protein in the peroxisome membrane and is imported. The cargo protein is then released into the peroxisome matrix.

Identifier: GO:0016558
Synonyms: peroxisome matrix protein import; protein transport to peroxisome matrix
Parent terms: is a peroxisomal membrane transport; is a protein transmembrane import into intracellular organelle; is a protein localization to peroxisome; is a establishment of protein localization to peroxisome
Child terms with annotated genes: protein import into peroxisome matrix, docking (1); protein import into peroxisome matrix, translocation (1); protein import into peroxisome matrix, receptor recycling (4)
Aspect: biological process
Evidence codes: IBA biological aspect of ancestor; IEA electronic annotation

Genes annotated directly (7):
- LONP2 (lon peptidase 2, peroxisomal): involved in, IEA
- PEX1 (peroxisomal biogenesis factor 1): involved in, IBA; IEA
- PEX10 (peroxisomal biogenesis factor 10): involved in, IEA; IBA
- PEX12 (peroxisomal biogenesis factor 12): involved in, IEA
- PEX2 (peroxisomal biogenesis factor 2): involved in, IEA
- PEX6 (peroxisomal biogenesis factor 6): involved in, IBA
- PEX7 (peroxisomal biogenesis factor 7): involved in, IEA; IBA

Further genes annotated to more specific terms (2):
- PEX14 (peroxisomal biogenesis factor 14)
- USP9X (ubiquitin specific peptidase 9 X-linked)
